Organism: Caenorhabditis elegans
Source: WormEnrichr library GO Biological Process GeneRIF Predicted zscore
Set type: genes predicted for the term from their co-expression with genes already linked to it

Genes (200):
abts-3 ace-2 acn-1 acy-1 acy-3 aex-3 alp-1 apa-2 atgp-1 B0198.3 bam-2 bar-1 blmp-1 bug-1 C11E4.6 C14H10.3 C26D10.6 C34C12.6 C34F6.10 camt-1 ccb-1 cdh-1 cdk-14 ceh-18 cfi-1
clc-8 clip-1 cor-1 cpna-5 daf-12 dapk-1 deb-1 dep-1 dgk-1 dlk-1 dnbp-1 dpf-1 dyc-1 eef-1A.2 eff-1 egl-10 egl-15 egl-19 egl-2 egl-44 egl-8 eps-8 exc-5 exc-7 F07A11.4
F13D2.1 F14B8.5 F21D12.3 F28E10.1 F32B5.7 F42C5.9 F43B10.1 F45D3.2 fdgt-1 fln-2 fmil-1 frm-3 fut-8 gbb-1 gbb-2 gei-1 gfrl-1 gldi-9 gly-6 gon-1 grh-1 H10E21.5 H11E01.3 hda-4 hif-1
hlb-1 hlh-30 hum-4 hum-6 ifb-1 ifp-1 ilcr-1 inx-1 inx-13 inx-5 itx-1 jph-1 K05F1.6 K09A9.6 kcc-2 kin-1 kin-2 kin-29 klp-3 klp-4 kvs-5 lec-3 lev-10 lgc-39 lim-9
lin-14 lin-2 lron-3 maph-1.1 mca-2 mca-3 mec-1 meic-1 mig-39 mpz-1 mrp-1 mxt-1 myrf-1 ncs-2 ncx-2 nep-11 nep-21 nhl-1 nhr-41 nlg-1 nrx-1 oac-46 pan-1 pat-12 pat-2
pde-4 pde-6 pes-7 pitp-1 plc-1 plx-2 prmn-1 ptc-3 ptl-1 ptp-1 ptp-3 rbf-1 rhgf-1 rig-3 rig-6 rpy-1 rrc-1 sad-1 saeg-1 shn-1 slo-1 slo-2 soc-2 sorb-1 spv-1
syd-1 syg-1 T13H5.1 T21B6.3 T23F2.2 T28D6.4 tax-6 tmc-1 tmc-2 tmem-24 tns-1 tom-1 tpa-1 tsp-14 twk-8 uig-1 unc-1 unc-10 unc-103 unc-104 unc-13 unc-14 unc-18 unc-2 unc-36
unc-43 unc-44 unc-49 unc-52 unc-53 unc-64 unc-68 unc-7 unc-73 unc-79 unc-80 unc-82 unc-83 unc-9 vab-19 W05F2.4 wdr-62 Y43F4A.1 Y64G10A.7 zag-1 ZC190.4 zfh-2 ZK265.7 zoo-1 zyx-1

Gene list: positive regulation of cell migration (GO:0030335)
